Relations of Homo sapiens ANXA3 in curated interaction databases, through Pathway Commons

ANXA3 interacts with AGR2 (BioGRID) [PMID 31436131]; ANXA11 (BioGRID) [PMID 22939629]; ANXA4 (BioGRID) [PMID 22939629]; ATF2 (IntAct/BioGRID) [PMID 22304920]; BRD4 (BioGRID) [PMID 32416067]; CAV1 (IntAct/BioGRID) [PMID 31980649]; CDC27 (BioGRID) [PMID 32152539]; CDKN2A (IntAct) [PMID 34591642]; CFTR (IntAct/BioGRID) [PMID 26618866, 29924966]; CST1 (BioGRID) [PMID 36369321]; EFEMP1 (BioGRID) [PMID 27777122]; ELOA2 (BioGRID) [PMID 33961781]; EMC1 (BioGRID) [PMID 27342126]; EMC4 (BioGRID) [PMID 27342126]; EMG1 (IntAct/HPRD) [PMID 16169070]; EYA1 (BioGRID) [PMID 28675297]; FAM24B (BioGRID) [PMID 33961781]; GABPA (BioGRID) [PMID 33961781]; GNG8 (BioGRID) [PMID 33961781]; IGSF21 (IntAct/BioGRID) [PMID 16169070]; ISG15 (BioGRID) [PMID 16009940]; KLHL11 (BioGRID) [PMID 33961781]; MMGT1 (BioGRID) [PMID 27342126]; NUP35 (BioGRID) [PMID 32344865]; NUP43 (BioGRID) [PMID 32344865].
ANXA3 interacts with PATE2 (BioGRID) [PMID 33961781]; PPP2R2B (BioGRID) [PMID 33961781]; PRKN (BioGRID) [PMID 35509820]; PTPA (BioGRID) [PMID 26344197]; RAD51D (IntAct/BioGRID) [PMID 34591612]; RANBP9 (BioGRID) [PMID 35833506]; REG3A (HPRD) [PMID 10662590]; SH2D3C (IntAct/BioGRID) [PMID 31980649]; SLCO2B1 (HPRD) [PMID 16169070]; SNAP23 (BioGRID) [PMID 22939629]; SSNA1 (BioGRID) [PMID 26344197]; ST6GALNAC6 (BioGRID) [PMID 33961781]; ST7 (BioGRID) [PMID 33961781]; STIP1 (BioGRID) [PMID 35831314]; STX17 (BioGRID) [PMID 33961781]; STX4 (BioGRID) [PMID 22939629]; STXBP2 (BioGRID) [PMID 22939629]; TACO1 (BioGRID) [PMID 35831314]; TES (BioGRID) [PMID 28378594]; TP53 (IntAct/BioGRID/HPRD) [PMID 16169070]; TRNT1 (BioGRID) [PMID 35831314]; UBR1 (IntAct/BioGRID/HPRD) [PMID 16169070]; UNC119 (IntAct/BioGRID/HPRD) [PMID 16169070]; VAPA (BioGRID) [PMID 35831314].